Organism: Homo sapiens
Source: Harmonizome dataset GO Biological Process Annotations 2025
Set type: biological process
Association: gene-biological process associations from curated gene annotations
Measurement: association by literature curation

Genes (18):
TWF1 EPS8 FLII CAPZA3 AVIL ADD3 SVIL SCIN CAPZA2 TWF2 GSN TRIOBP ADD1 NCAPG ADD2 VILL CAPZA1 VIL1

Set: actin filament capping
The binding of a protein or protein complex to the end of an actin filament, thus preventing the addition, exchange or removal of further actin subunits. (Gene Ontology, GO_0051693)
Link: http://amigo.geneontology.org/amigo/term/GO:0051693
